NNT-AS1
Homo sapiens, Enrichr library lncHUB lncRNA Co-Expression

Set type: genes whose expression correlates most with the named gene across public RNA-seq samples
Resource: https://amp.pharm.mssm.edu/lnchub/

Genes (100):
PRKCA PCDHGA12 POU6F1 PCDHGA4 ARNT2 GALNT13 PCDHGB6 PCDHGB3 ZDHHC15 FXYD6 RFTN2 PCDHGA6 C3orf18 LYRM7 PCDHGB4 PPP2R2B PFKM SCD5 TTC33 GPM6B ADGRB3 ZBTB47 SOX6 DNAJC18 FAM13C
LRRTM3 IGIP KIF3A KAT2B TMOD2 PCDHGA11 PCDHGA5 GPM6A NCAM1 PCDHGB2 RRAGD QKI PCDHGC3 PCDHGA7 NNT SPAG9 FAM120C KCNJ10 MAP2 SPIRE1 BBS2 PCDHGA9 PCDHGA10 TLCD5 VXN
PCDHGB1 KIAA0408 MAGI2 GRIA4 PCDHGA3 NIM1K APC DNER GPRC5B WDR17 THRA RAB41 PCDHGB7 SEPTIN3 PCDHGA8 FBXL17 PNPLA8 RUFY3 RND2 PURG PEX12 APC2 PCDHGB5 TSPAN7 PCDHGC4
CLASP2 TRIM23 PCDHGA1 LSAMP PCDHGA2 CADM2 MTSS2 BAALC PHYHIPL ASTN1 DENND5A MAPRE2 TRIM9 SYT11 ZHX3 FAM168A FMN2 IQCK PHLPP1 PCDHGC5 DCLK2 LHFPL4 ADAM22 GRIK4 GRIA3
